deadenylation-dependent decapping of nuclear-transcribed mRNA
Gallus gallus, Gene Ontology annotations

Cleavage of the 5'-cap of a nuclear mRNA triggered by shortening of the poly(A) tail to below a minimum functional length.

Identifier: GO:0000290
Synonyms: deadenylation-dependent decapping of nuclear mRNA; deadenylylation-dependent decapping
Parent terms: is a nuclear-transcribed mRNA catabolic process; is a mRNA methylguanosine-cap decapping; part of nuclear-transcribed mRNA catabolic process, deadenylation-dependent decay
Aspect: biological process
Evidence codes: IBA biological aspect of ancestor; IEA electronic annotation

Genes annotated directly (4):
- CNOT7 (CCR4-NOT transcription complex subunit 7): involved in, IEA
- DCP1A (decapping mRNA 1A): involved in, IEA
- DCP1B (decapping mRNA 1B): involved in, IEA
- LSM1 (LSM1 homolog, mRNA degradation associated): involved in, IBA

Genes annotated directly: involved in, IEA; IBA (4):
- DCP2 (decapping mRNA 2)
- DCPS (decapping enzyme, scavenger)
- PATL1 (PAT1 homolog 1, processing body mRNA decay factor)
- PATL2 (PAT1 homolog 2)
